lipid translocation
Mus musculus, Gene Ontology annotations

The translocation, or flipping, of lipid molecules from one monolayer of a membrane bilayer to the opposite monolayer.

Identifier: GO:0034204
Synonyms: intramembrane lipid transfer
Parent terms: is a lipid transport; is a regulation of membrane lipid distribution
Child terms with annotated genes: glycolipid translocation (1); phospholipid translocation (59); sphingolipid translocation (5)
Aspect: biological process
Evidence codes: IEA electronic annotation

Genes annotated directly: involved in, IEA (14):
- Abca1 (ATP-binding cassette, sub-family A member 1)
- Abca12 (ATP-binding cassette, sub-family A member 12)
- Abca3 (ATP-binding cassette, sub-family A member 3)
- Abca4 (ATP-binding cassette, sub-family A member 4)
- Abcg1 (ATP binding cassette subfamily G member 1)
- Mfsd2a (MFSD2 lysolipid transporter A, lysophospholipid)
- Mfsd2b (MFSD2 lysolipid transporter B, sphingolipid)
- Pctp (phosphatidylcholine transfer protein)
- Pitpna (phosphatidylinositol transfer protein, alpha)
- Pitpnb (phosphatidylinositol transfer protein, beta)
- Pitpnm1 (phosphatidylinositol transfer protein, membrane-associated 1)
- Pitpnm2 (phosphatidylinositol transfer protein, membrane-associated 2)
- Ptch1 (patched 1)
- Spns2 (SPNS lysolipid transporter 2, sphingosine-1-phosphate)

Further genes annotated to more specific terms (58):
Cdc50b, Cdc50a, Serinc3, Clptm1l, Ano4, Cdc50c, Atp8b2, Atp8a1, Ano3, Xkr8, Syt1, Abcb4, Serinc5, Abcc1, Plscr5, Atg9a, Atp8b1, Vdac2, Tmem63b, Atp8b3, Xkr6, Ano9, Atp9a, Plscr1l1, Atp11b,
Xkr9, Abca2, Atp11a, Atp11c, P2rx7, Plscr1, Vmp1, Plscr3, Abca7, Rft1, Atp8b5, Serinc2, Atp8a2, Plscr2, Slc66a2, Slc4a1, Tmem41b, Atp9b, Trpc5, Stxbp1, Xkr4, Atp10a, Atg9b, Ano5, Ano6,
Abcb1a, Xkr7, Atp8b4, Kcnn4, Abcb1b, Plscr4, Atp10b, Ano7
